Organism: Homo sapiens
Source: miEAA, GO Annotations indirect mature

microRNAs (316):
hsa-miR-4638-5p, hsa-miR-940, hsa-miR-3924, hsa-miR-6851-5p, hsa-miR-6884-5p, hsa-miR-4728-5p, hsa-miR-149-5p, hsa-miR-6783-3p, hsa-miR-5582-3p, hsa-miR-3613-3p, hsa-miR-3689d, hsa-miR-3153, hsa-miR-6127, hsa-miR-4478, hsa-miR-1249-5p, hsa-miR-3173-3p, hsa-miR-466, hsa-let-7d-5p, hsa-miR-4770, hsa-miR-4722-5p, hsa-miR-133b, hsa-miR-130a-3p, hsa-miR-297, hsa-miR-8063, hsa-miR-6508-5p,
hsa-miR-513a-3p, hsa-miR-6500-3p, hsa-miR-8083, hsa-miR-6809-3p, hsa-miR-548h-3p, hsa-miR-6808-5p, hsa-miR-4724-3p, hsa-miR-1226-3p, hsa-miR-3614-5p, hsa-miR-19b-1-5p, hsa-miR-3619-5p, hsa-miR-135b-5p, hsa-miR-4691-3p, hsa-miR-190a-3p, hsa-miR-3664-3p, hsa-miR-3667-3p, hsa-miR-143-5p, hsa-miR-410-3p, hsa-miR-548ae-3p, hsa-miR-651-3p, hsa-miR-3927-3p, hsa-miR-20a-5p, hsa-miR-6794-5p, hsa-miR-155-5p, hsa-miR-558,
hsa-miR-518a-5p, hsa-miR-1273h-5p, hsa-miR-4455, hsa-miR-5698, hsa-miR-1321, hsa-miR-567, hsa-miR-6505-5p, hsa-miR-6742-3p, hsa-miR-98-5p, hsa-miR-6836-5p, hsa-miR-744-5p, hsa-miR-570-3p, hsa-miR-485-5p, hsa-miR-369-3p, hsa-miR-548f-3p, hsa-miR-548x-5p, hsa-miR-1-3p, hsa-miR-548e-3p, hsa-miR-511-3p, hsa-miR-6799-5p, hsa-miR-6831-5p, hsa-miR-3934-3p, hsa-miR-4668-5p, hsa-miR-3154, hsa-miR-548ax,
hsa-miR-6883-5p, hsa-miR-4646-5p, hsa-miR-6770-5p, hsa-miR-561-5p, hsa-miR-5580-3p, hsa-miR-8077, hsa-miR-6133, hsa-miR-6895-3p, hsa-miR-4695-5p, hsa-miR-4723-5p, hsa-miR-4768-3p, hsa-miR-6731-5p, hsa-miR-3137, hsa-miR-4433a-3p, hsa-miR-548g-5p, hsa-miR-5011-5p, hsa-miR-4766-5p, hsa-miR-6083, hsa-miR-3689c, hsa-miR-648, hsa-miR-339-5p, hsa-miR-4510, hsa-miR-365a-3p, hsa-miR-4739, hsa-miR-4537,
hsa-miR-6873-3p, hsa-miR-4779, hsa-miR-3156-5p, hsa-miR-665, hsa-miR-8067, hsa-miR-3714, hsa-miR-5692c, hsa-miR-3129-3p, hsa-miR-1277-5p, hsa-miR-548bb-3p, hsa-miR-1343-3p, hsa-miR-6818-3p, hsa-miR-6785-5p, hsa-miR-4649-3p, hsa-miR-7106-5p, hsa-miR-6073, hsa-miR-4789-5p, hsa-miR-3160-3p, hsa-miR-1283, hsa-miR-656-3p, hsa-miR-4753-3p, hsa-miR-4252, hsa-miR-6893-5p, hsa-miR-7847-3p, hsa-miR-204-3p,
hsa-miR-1827, hsa-miR-5186, hsa-miR-181a-5p, hsa-miR-6132, hsa-miR-6778-3p, hsa-miR-3175, hsa-miR-548ac, hsa-miR-548d-3p, hsa-miR-6760-5p, hsa-miR-6779-5p, hsa-miR-25-5p, hsa-miR-124-3p, hsa-miR-214-3p, hsa-miR-27b-3p, hsa-miR-6797-5p, hsa-miR-603, hsa-miR-6891-5p, hsa-miR-199a-5p, hsa-miR-186-5p, hsa-miR-7977, hsa-miR-6833-3p, hsa-miR-4684-5p, hsa-miR-1914-3p, hsa-miR-548aj-5p, hsa-miR-6130,
hsa-miR-548z, hsa-miR-574-5p, hsa-miR-615-3p, hsa-miR-4699-3p, hsa-miR-5583-5p, hsa-miR-6852-5p, hsa-miR-7851-3p, hsa-miR-513c-3p, hsa-miR-6780a-5p, hsa-miR-335-5p, hsa-miR-10a-5p, hsa-miR-6088, hsa-miR-144-3p, hsa-miR-143-3p, hsa-miR-548a-3p, hsa-miR-4698, hsa-miR-888-5p, hsa-miR-296-3p, hsa-miR-548j-3p, hsa-miR-578, hsa-miR-8066, hsa-miR-8485, hsa-miR-548aw, hsa-miR-7111-5p, hsa-miR-223-5p,
hsa-miR-548t-3p, hsa-miR-216a-3p, hsa-miR-4643, hsa-miR-4306, hsa-miR-7152-5p, hsa-miR-6515-5p, hsa-miR-4756-5p, hsa-miR-192-5p, hsa-miR-548x-3p, hsa-miR-320a-3p, hsa-miR-4768-5p, hsa-miR-526b-5p, hsa-miR-6722-3p, hsa-miR-548aj-3p, hsa-miR-548ah-5p, hsa-miR-1307-3p, hsa-miR-16-5p, hsa-let-7c-5p, hsa-miR-6826-3p, hsa-miR-633, hsa-miR-455-3p, hsa-miR-6516-5p, hsa-miR-20b-3p, hsa-miR-3529-5p, hsa-miR-374b-5p,
hsa-miR-548az-3p, hsa-miR-548ar-3p, hsa-miR-3944-5p, hsa-miR-548ao-5p, hsa-miR-582-5p, hsa-miR-767-3p, hsa-miR-6733-5p, hsa-miR-204-5p, hsa-miR-7854-3p, hsa-miR-4421, hsa-miR-329-3p, hsa-miR-6732-3p, hsa-miR-605-3p, hsa-miR-4284, hsa-miR-128-3p, hsa-miR-6739-5p, hsa-miR-4716-3p, hsa-miR-365b-3p, hsa-miR-6129, hsa-miR-6786-3p, hsa-miR-4480, hsa-miR-6817-3p, hsa-miR-1909-3p, hsa-miR-27a-3p, hsa-miR-6134,
hsa-miR-3665, hsa-miR-6887-3p, hsa-miR-30b-3p, hsa-let-7b-5p, hsa-miR-185-5p, hsa-miR-4644, hsa-miR-573, hsa-miR-6795-3p, hsa-miR-3609, hsa-miR-181c-5p, hsa-miR-101-3p, hsa-miR-6867-5p, hsa-miR-6504-3p, hsa-miR-3941, hsa-miR-1304-3p, hsa-miR-296-5p, hsa-miR-490-3p, hsa-miR-527, hsa-miR-6507-5p, hsa-miR-181b-5p, hsa-miR-658, hsa-miR-503-5p, hsa-miR-4487, hsa-miR-634, hsa-miR-4684-3p,
hsa-miR-548ah-3p, hsa-miR-3157-5p, hsa-miR-6757-3p, hsa-miR-6741-3p, hsa-miR-3689b-3p, hsa-let-7g-5p, hsa-miR-6880-5p, hsa-miR-125b-5p, hsa-miR-4311, hsa-miR-4789-3p, hsa-miR-374a-5p, hsa-miR-193b-3p, hsa-miR-1914-5p, hsa-miR-548aq-3p, hsa-miR-6809-5p, hsa-miR-6890-3p, hsa-miR-200a-5p, hsa-miR-424-5p, hsa-miR-3681-3p, hsa-miR-4485-5p, hsa-miR-4316, hsa-miR-3929, hsa-miR-302a-5p, hsa-miR-7160-5p, hsa-miR-377-5p,
hsa-miR-130b-5p, hsa-miR-3689a-3p, hsa-miR-100-5p, hsa-let-7f-5p, hsa-miR-4530, hsa-miR-1205, hsa-miR-149-3p, hsa-miR-2861, hsa-miR-1281, hsa-miR-7110-3p, hsa-miR-362-3p, hsa-miR-761, hsa-miR-142-3p, hsa-miR-376c-3p, hsa-miR-8085, hsa-miR-379-5p, hsa-miR-4772-3p, hsa-miR-140-5p, hsa-miR-3192-5p, hsa-miR-5692b, hsa-miR-5192, hsa-miR-10b-5p, hsa-miR-202-5p, hsa-miR-198, hsa-miR-6888-3p,
hsa-miR-3606-3p, hsa-miR-4662a-3p, hsa-miR-548ap-3p, hsa-miR-593-3p, hsa-miR-200b-5p, hsa-miR-4330, hsa-miR-1468-3p, hsa-miR-548am-3p, hsa-miR-5699-3p, hsa-miR-6128, hsa-miR-548f-5p, hsa-miR-939-3p, hsa-miR-548aa, hsa-miR-1294, hsa-miR-6086, hsa-miR-6870-5p

microRNA set: skeletal system morphogenesis (GO:0048705)
